Pituitary cancer
Homo sapiens, miEAA, MNDR precursor

microRNAs (364):
hsa-mir-1-1 hsa-mir-1-2 hsa-mir-100 hsa-mir-101-1 hsa-mir-101-2 hsa-mir-103a-1 hsa-mir-103a-2 hsa-mir-103b-1 hsa-mir-103b-2 hsa-mir-105-1 hsa-mir-105-2 hsa-mir-106a hsa-mir-10a hsa-mir-1179 hsa-mir-1183 hsa-mir-1202 hsa-mir-1207 hsa-mir-1224 hsa-mir-1227 hsa-mir-1228 hsa-mir-1229 hsa-mir-1231 hsa-mir-1233-1 hsa-mir-1233-2 hsa-mir-1234
hsa-mir-124-1 hsa-mir-124-2 hsa-mir-124-3 hsa-mir-1245a hsa-mir-1245b hsa-mir-1246 hsa-mir-1249 hsa-mir-1256 hsa-mir-1258 hsa-mir-125a hsa-mir-125b-1 hsa-mir-125b-2 hsa-mir-1260a hsa-mir-1266 hsa-mir-1271 hsa-mir-1273c hsa-mir-1275 hsa-mir-128-1 hsa-mir-128-2 hsa-mir-1285-1 hsa-mir-1285-2 hsa-mir-1286 hsa-mir-129-1 hsa-mir-129-2 hsa-mir-1290
hsa-mir-1293 hsa-mir-1296 hsa-mir-1297 hsa-mir-1299 hsa-mir-1301 hsa-mir-1302-1 hsa-mir-1302-2 hsa-mir-1302-3 hsa-mir-1302-4 hsa-mir-1302-5 hsa-mir-1302-6 hsa-mir-1302-7 hsa-mir-1302-8 hsa-mir-1305 hsa-mir-130a hsa-mir-1322 hsa-mir-1323 hsa-mir-133a-1 hsa-mir-133a-2 hsa-mir-133b hsa-mir-135a-1 hsa-mir-135a-2 hsa-mir-135b hsa-mir-137 hsa-mir-138-1
hsa-mir-138-2 hsa-mir-1469 hsa-mir-146b hsa-mir-1471 hsa-mir-147a hsa-mir-147b hsa-mir-148b hsa-mir-151b hsa-mir-152 hsa-mir-153-1 hsa-mir-153-2 hsa-mir-16-2 hsa-mir-181a-1 hsa-mir-181a-2 hsa-mir-181b-1 hsa-mir-181b-2 hsa-mir-181d hsa-mir-1827 hsa-mir-187 hsa-mir-18b hsa-mir-1909 hsa-mir-190a hsa-mir-1915 hsa-mir-193b hsa-mir-194-1
hsa-mir-194-2 hsa-mir-195 hsa-mir-196a-1 hsa-mir-196b hsa-mir-197 hsa-mir-198 hsa-mir-199a-1 hsa-mir-199a-2 hsa-mir-19a hsa-mir-19b-1 hsa-mir-19b-2 hsa-mir-204 hsa-mir-20b hsa-mir-211 hsa-mir-2110 hsa-mir-215 hsa-mir-216a hsa-mir-216b hsa-mir-217 hsa-mir-218-1 hsa-mir-218-2 hsa-mir-223 hsa-mir-224 hsa-mir-2355 hsa-mir-23a
hsa-mir-24-1 hsa-mir-24-2 hsa-mir-25 hsa-mir-26a-1 hsa-mir-26a-2 hsa-mir-27a hsa-mir-27b hsa-mir-28 hsa-mir-2861 hsa-mir-296 hsa-mir-298 hsa-mir-29b-2 hsa-mir-29c hsa-mir-300 hsa-mir-301a hsa-mir-301b hsa-mir-302a hsa-mir-302b hsa-mir-302d hsa-mir-302e hsa-mir-302f hsa-mir-30c-2 hsa-mir-30d hsa-mir-30e hsa-mir-3130-1
hsa-mir-3130-2 hsa-mir-3148 hsa-mir-3151 hsa-mir-3163 hsa-mir-3179-1 hsa-mir-3179-2 hsa-mir-3179-3 hsa-mir-3186 hsa-mir-3196 hsa-mir-320a hsa-mir-320b-1 hsa-mir-320b-2 hsa-mir-320c-1 hsa-mir-320c-2 hsa-mir-320d-1 hsa-mir-320d-2 hsa-mir-320e hsa-mir-323a hsa-mir-323b hsa-mir-324 hsa-mir-325 hsa-mir-328 hsa-mir-329-1 hsa-mir-329-2 hsa-mir-330
hsa-mir-331 hsa-mir-338 hsa-mir-339 hsa-mir-33a hsa-mir-33b hsa-mir-342 hsa-mir-345 hsa-mir-346 hsa-mir-34c hsa-mir-362 hsa-mir-365a hsa-mir-365b hsa-mir-367 hsa-mir-371a hsa-mir-372 hsa-mir-374a hsa-mir-375 hsa-mir-376a-1 hsa-mir-376a-2 hsa-mir-376b hsa-mir-378a hsa-mir-378b hsa-mir-378c hsa-mir-378d-1 hsa-mir-378d-2
hsa-mir-378e hsa-mir-378f hsa-mir-378g hsa-mir-378h hsa-mir-378i hsa-mir-379 hsa-mir-383 hsa-mir-384 hsa-mir-3940 hsa-mir-409 hsa-mir-421 hsa-mir-423 hsa-mir-425 hsa-mir-4257 hsa-mir-4306 hsa-mir-448 hsa-mir-449a hsa-mir-449b hsa-mir-449c hsa-mir-450a-1 hsa-mir-450a-2 hsa-mir-450b hsa-mir-451a hsa-mir-451b hsa-mir-452
hsa-mir-454 hsa-mir-484 hsa-mir-485 hsa-mir-487a hsa-mir-492 hsa-mir-494 hsa-mir-495 hsa-mir-498 hsa-mir-499a hsa-mir-499b hsa-mir-500a hsa-mir-500b hsa-mir-502 hsa-mir-504 hsa-mir-505 hsa-mir-509-1 hsa-mir-509-2 hsa-mir-512-1 hsa-mir-512-2 hsa-mir-513a-1 hsa-mir-513a-2 hsa-mir-514a-1 hsa-mir-514a-2 hsa-mir-514a-3 hsa-mir-515-1
hsa-mir-515-2 hsa-mir-516a-1 hsa-mir-516a-2 hsa-mir-516b-1 hsa-mir-516b-2 hsa-mir-517a hsa-mir-517c hsa-mir-518a-1 hsa-mir-518a-2 hsa-mir-518b hsa-mir-518c hsa-mir-518e hsa-mir-518f hsa-mir-519a-1 hsa-mir-519a-2 hsa-mir-519b hsa-mir-519c hsa-mir-519e hsa-mir-520a hsa-mir-520d hsa-mir-520g hsa-mir-520h hsa-mir-521-1 hsa-mir-521-2 hsa-mir-522
hsa-mir-526a-1 hsa-mir-526a-2 hsa-mir-526b hsa-mir-527 hsa-mir-532 hsa-mir-539 hsa-mir-544a hsa-mir-544b hsa-mir-548a-1 hsa-mir-548a-2 hsa-mir-548a-3 hsa-mir-548d-1 hsa-mir-548d-2 hsa-mir-550a-1 hsa-mir-550a-2 hsa-mir-550a-3 hsa-mir-550b-1 hsa-mir-550b-2 hsa-mir-557 hsa-mir-564 hsa-mir-567 hsa-mir-569 hsa-mir-571 hsa-mir-575 hsa-mir-577
hsa-mir-583 hsa-mir-584 hsa-mir-590 hsa-mir-591 hsa-mir-593 hsa-mir-595 hsa-mir-596 hsa-mir-598 hsa-mir-599 hsa-mir-602 hsa-mir-605 hsa-mir-608 hsa-mir-610 hsa-mir-614 hsa-mir-615 hsa-mir-616 hsa-mir-621 hsa-mir-624 hsa-mir-628 hsa-mir-632 hsa-mir-640 hsa-mir-642a hsa-mir-642b hsa-mir-646 hsa-mir-647
hsa-mir-648 hsa-mir-650 hsa-mir-652 hsa-mir-655 hsa-mir-658 hsa-mir-659 hsa-mir-660 hsa-mir-661 hsa-mir-663a hsa-mir-668 hsa-mir-675 hsa-mir-7-1 hsa-mir-7-2 hsa-mir-7-3 hsa-mir-708 hsa-mir-711 hsa-mir-718 hsa-mir-758 hsa-mir-760 hsa-mir-765 hsa-mir-766 hsa-mir-767 hsa-mir-873 hsa-mir-9-1 hsa-mir-9-2
hsa-mir-9-3 hsa-mir-922 hsa-mir-92a-1 hsa-mir-92a-2 hsa-mir-92b hsa-mir-933 hsa-mir-941-1 hsa-mir-941-3 hsa-mir-941-4 hsa-mir-942 hsa-mir-944 hsa-mir-95 hsa-mir-98 hsa-mir-99a
